ICD10:D820
Homo sapiens, DISEASES (Jensen lab), knowledge channel; confidence from 1 to 5

Genes annotated directly (1):
- WAS (WASP actin nucleation promoting factor): confidence 5, MedlinePlus
